# liver

Organism: Mus musculus
Source: Enrichr library Mouse Gene Atlas
Set type: genes expressed above or below average in a tissue or tissue sample
Resource: http://biogps.org/downloads/

Genes (924):
Nkx1-2, Nit2, Nr0b2, Pcyox1, 6030442K20Rik, Ass1, Alb, Hebp1, Cfap298, Asic5, Fgd6, Trim60, Depdc7, Prss29, Mtg2, Hgfac, Ephx1, Pctp, 5430430K15Rik, Fam47e, Yipf3, Tm4sf4, Cyp8b1, Slco1b2, Gcgr,
Snn, Zfp707, Plcd4, Itih1, Acsl1, Gchfr, Chd9, Serpina10, Acaa1b, Dpys, C4b, Mia2, Abcb11, Dvl3, 4930485G23Rik, Ttc39c, Herpud1, Aass, Nr1h3, Cpb2, Galt, Cyp7b1, Igfbp1, Acsm1, Serping1,
Hnf4a, Cyb5b, Pcyt2, Selenop, Prrc1, Txndc15, Onecut1, Aco1, Sardh, Mettl26, Hectd2os, 4930456J16Rik, Otc, 2810459M11Rik, Pcbd1, Grb7, Apoa2, Angptl3, Gstm4, Cyp7a1, Dcst2, Lifr, Hdhd3, Pex1, Rdh9,
4732419C18Rik, 5730406G12Rik, Stbd1, Pemt, Apcs, C8b, Sepsecs, Stk16, Orm2, Nit1, Csrnp3, Slc25a47, Khk, Nipsnap1, Fga, Lect2, 2610201A13Rik, Afm, Cyp2j5, Slc25a13, Agps, Gstp1, Gpr146, Hmgcl, Ppara,
Vwa8, Glra3, Creb3l3, F13b, Tm7sf3, Depp1, Shmt1, Adra1b, Hal, Glyat, Abcc3, Syvn1, 4930445B03Rik, Hes6, 4933404M09Rik, Slc10a1, Idi1, Slc17a2, Nhsl1, Dph7, Cldn14, Tprkb, Cfh, Acad11, Gstz1,
Ofa, Mup10, Grhpr, Pex11g, Mgst1, Nudt12, Ca5a, Adh6-ps1, Inhca, Aqp3, 1700066M21Rik, Pex11a, Mtus1, 1600014C10Rik, Adh5, Gpt2, Bhmt2, Rbks, Ccl24, Lrrc3, Cyp2c54, Ddi2, 9030417H13Rik, Vsig4, Arg1,
9030201C23Rik, D8Ertd107e, Cers2, Ttc38, Inhbc, Hsd17b13, Cyp2u1, Nqo2, Hoga1, Urah, Ide, Pon1, Cfhr1, 5230400M06Rik, 4930478L05Rik, Fbxo21, Gstk1, Gclm, Ddt, Bbox1, Cimip3, Opa3, Rcbtb1, Serpina1a, Lsr,
Ebpl, Slc25a25, Tmem150a, Hmgcs2, Acbd5, Mmut, Pah, Zfyve1, Abcc2, Rgn, Dnaaf5, 9030622O22Rik, Tm7sf2, Pacc1, 1810008I18Rik, LOC100504636, Fgg, Gatb, Cyp4f15, Apoc3, Ahcy, Akr1c6, Sgk2, Ces1c, Cyb5rl,
Prox1, Agmo, Crot, Gstm3, C030026M15Rik, Pxmp4, Slc25a15, Dnaaf10, Slco2b1, Mst1, Mlxipl, Cd302, Mdn1, Cutal, Abcb4, Fads2, C1ra, Il1rap, BC089597, Cyp2c50, Gclc, Slc35f2, Tmem243, Hsd3b7, Gys2,
Evi5, Dlx4os, H2-Q10, Fgfr4, Bet1, AU045717, Rbp4, Ubxn11, Arhgef19, Stra6l, Siae, Gm7969, Timd2, Bhmt, Serpinf2, Slc38a4, Nr1h4, Klf15, Tmem205, Ep400, Lpin2, Nr5a2, Hao1, Suox, Insig2,
Hpn, Sos1, Zfp874a, Uox, Serpina3m, Ces1g, Wbp1l, LOC100503447, Serpina11, Ido2, Agxt2, Gucy2g, Vtn, 2510019K15Rik, Atf5, Nav2, Cpt2, Iigp1, Sema4g, Aspg, AW111846, Fetub, Cp, Gstm6, Aldob,
4933423L19Rik, Apoh, Ppcdc, Dmgdh, Mup3, Lrba, 4930471M09Rik, Ces1d, Cpn2, Wac, Pglyrp2, Maml1, Oxsm, Onecut2, Eva1a, Pbld2, Aldh3a2, D19Ertd79e, Tmem82, AB056442, Sntb1, Fip1l1, Pxmp2, Comt, 4930581F22Rik,
Abhd14b, Pfkfb1, Apob, 4930403O18Rik, 1700082M22Rik, Gulo, Rnase4, 2900026A02Rik, Wdfy1, Colec10, Cyp26a1, Gpt, Apoa5, Cmbl, Cyp2f2, Apoa1, Pgrmc1, D5Ertd422e, 3200001G23Rik, Thrb, Apoc1, Cyp2e1, Acsm5, Spred1, Decr2,
Avpr1a, Azgp1, Cyp2d40, BC025933, Tst, Naa60, Acaa1a, Ugt2a3, Slc2a2, Upp2, Haao, Tmt1b, Zfp92, Hint2, Ces1e, Prkd3, Entpd8, Has3, Slc27a5, Pex7, Ces1f, Kyat1, Tcf19, Coasy, Rida,
Sod1, Apom, Mavs, Eif3h, 4930486A15Rik, Clec4f, Pnpo, Hc, Tzmp1, Ap3b2, 4930425F17Rik, Nfatc2, Gldc, Serpina4-ps1, Mims2, Col18a1, Slc6a21, Iyd, Tfr2, Gm10658, Ercc8, Tat, Akr1c14, 9430011C21Rik, Itih2,
Entpd5, Fgb, Chrnb2, Upb1, 0610005C13Rik, Vnn3, Errfi1, Serpinc1, Mbd1, Serpina3n, Prxl2c, Mpst, Gucd1, Msra, Paqr9, Dnajc22, C79601, Cyp2d26, Sdr9c7, Pla1a, Aldh8a1, Elp4, Exoc1, Cluh, Osgin1,
Gpr85, Gnmt, F11, Ak3, Foxa3, Tdo2, Aldh1a1, 1110020G09RIK, G6pc1, Clpx, Slc1a2, Qprt, Pex19, Rmdn1, Bckdhb, Adipor2, Lrg1, Fbp1, Lonp2, 4633402D09Rik, Gnpnat1, Abcb6, AU022252, AU022751, Hp,
BC030343, Akr1c20, Cyp2r1, C3, Smlr1, Cyp27a1, Ctnna1, AI195470, 4933435G04Rik, Cyp1a2, Mbl2, Cyp2c29, 4930434B07Rik, Apof, Slc26a1, 3930402G23Rik, Saa4, Nat8f5, Pde11a, Nr1i2, Fmo5, Ces2a, Asgr2, Dhrs4, Panx3,
Aadat, 5730433K22Rik, Mat1a, Prkcz, Faah, Sec14l4, Serpina6, Dhtkd1, Igfbp4, Etfbkmt, Cth, Hnf4aos, D930001B02, Apol7a, B3galt1, C030047K22Rik, NAT6, AU020096, Rdh7, Cpt1a, Slc38a3, Cmtm8, Csad, Afmid, 5430425E15Rik,
Txnl1, Mtarc2, Ttr, Osr2, Khdrbs1, Apon, Srr, 4833417J20Rik, Sec16b, Fkbp8, Tysnd1, Cyp4a14, Acox1, Cyp4f14, Rmdn2, Cyp2c37, 2610105M22Rik, Ahr, Cct8, Arhgap42, Acaa2, Prodh2, C9, F5, Cyp2a12,
D16Ertd550e, Trp73, Cd40lg, Pm20d1, Chrna2, Fpgs, H6pd, Nlrp12, Naprt, Dnase2a, Nlrp6, Serpina3k, Ang, Notum, Mrpl17, Scp2, Arf1, Acad8, Igfbp7, Shb, Atp11c, Repin1, Cd1d1, Serpina1c, Kng1,
Cfhr4, Setd6, Galm, Oplah, Hsd17b6, Cyp2c70, Aldh7a1, Pla2g12b, Ttpa, Fads6, Rdh16, Prg4, Retsat, Rpusd3, 4933413I22Rik, Leap2, Agmat, Fggy, Apoe, Tssk4, Cyp2d10, Slc22a1, Ugt2b34, Gm10575, Abca8b,
Ebp, 4731417B20Rik, Inca1, Slc35e2, Ackr5, Mocs1, Smim10l1, Lcat, Mug1, Hpd, A1cf, 6030458A19Rik, 4933411E02Rik, Gckr, Coq8a, Zhx3, Tkfc, 2610008G14Rik, Nat8f2, Fkbp5, Cdadc1, Cib3, F12, Vkorc1, Cyp2c68,
Sephs2, Hyi, Stard10, Mrpl47, Serpind1, Polr3k, Kynu, Apoc4, Hacl1, Nnmt, Slc68a1, Cxadr, Glyctk, Qsox1, Or10d5j, Ghr, Tsku, Slc35d1, Ugt2b36, Mcm10, 1700039M15Rik, Cyb5d2, Nudt7, Aox1, Sigmar1,
Slc30a10, C6, Mlycd, Myo18b, Psen2, Oaf, Amacr, Wdr54, Gfra1, Depdc5, Atg5, Ehhadh, Tmem254, C78662, Hagh, Tpmt, Selenoo, Acsf2, Itih4, Rtp3, Reep6, Tspan12, Amdhd1, Phaf1, Pygl,
Egfr, Sds, Rcl1, Hibadh, C730036E19Rik, 2610024D14Rik, Bdh1, Hs3st3b1, Klkb1, Cat, Trf, Gstt1, Cyp2d22, 4930522N08Rik, Gpd1, Trip4, Cebpa, Cyp3a25, Slc19a2, Nsun3, Gck, Etnk2, Bcas3, Cfi, Cldn1,
Vmn2r10, Pex6, Nags, Proz, Aldh9a1, Qdpr, Cbs, Il10ra, Lhpp, C030007D22Rik, Rarres2, Agxt, Lrfn3, Cyp3a11, Ahsg, Ccdc92b, Gch1, Bspry, Tspan31, Hrg, AU021745, Selenbp1, Ggact, Cyp2d9, Slc6a13,
Slc37a4, Hsd11b1, Thtpa, Pbld1, Ulk1, Echdc3, Sucnr1, A230106O10Rik, Frrs1, Sfxn2, Vwce, Pck1, Insig1, Sec14l2, Frs2, Mtarc1, Mbl1, BC024137, Nek6, Aadac, Htr6, Srd5a1, BC021614, Ugt2b5, Adh1,
Pard3bos1, 2310024H09Rik, Fah, Gcdh, Slc25a32, Ccs, Lipc, 5830456J23Rik, 1700040F17Rik, Arl4d, Prame62, Cyp2c23, Cideb, Akr1d1, Elovl2, BC026782, Abcc6, Oat, Abcd3, Dpyd, C8g, Iigp1b, Kmo, Habp2, Ppm1k,
Fgl1, Cps1, Clec4g, 2210039B01Rik, Prlr, Rabepk, 5730414N17Rik, Aspdh, Hgd, Mypop, Agt, Asxl2, Proc, Gjb2, Slc16a2, Masp1, F9, Etnppl, LOC654469, Inhbe, Cyp2d13, Adh4, C8a, Pex5, Them4,
Tbc1d30, Pzp2, Tmem43, Tlcd2, Tmprss6, Orm1, LOC100503785, Sco2, Dhcr24, Bphl, Itih3, Arhgef38, Cyp4f13, Oprm1, Chrng, Aldh1l1, Gsta3, Alx4, BC025446, Bcl7c, Phyh, Sult5a1, Ddc, Hpx, Echdc2,
Gpld1, 4833411C07Rik, C1s1, Lurap1l, Pnpla7, 4930533K18Rik, Gm7544, Iah1, Shld2, Serpina1b, Aldh4a1, Ugt2b1, Derl2, Crp, Pipox, Hsd17b2, Ikbkg, Kyat3, Dcaf11, Acox2, Tbc1d5, LOC665792, Pex16, Ephx2, Suclg2,
Taok1, Dhdh, Gabra2, Slco1a1, Fabp1, Adtrp, Sord, Ammecr1l, Insc, Abcg8, Rxra, Flad1, Pklr, Cyp2j6, Cpn1, Angptl8, Gdf2, C2, Rnf125, Elovl3, Zfp787, Hsd3b5, Sypl1, Btd, Sec24a,
Cyp2c38, Apoc2, Letmd1, Lexis1, 5330433J24Rik, 6330411D24Rik, 4930518P08Rik, Galr3, Wfdc21, Sdr42e1, Adk, 6030442H21Rik, Asgr1, Dio1, Wdr91, AU022479, Abca6, Tmem19, C730027H18Rik, Pcdh17, Asb13, Ugt2b35, Bche, Ftcd, Slc27a2,
Slc22a30, Serpina12, Uroc1, Myo1b, F2, Sult2a8, AU015438, Nr2f6, Gphn, Zfp825, Opa1, Ttc36, Gmfb, Igfals, Saa2, Cyb5a, 1700057H21Rik, Slc39a14, Gjb1, 4632418H02Rik, Ambp, AW987390, Nsmf, Phyhd1, Acot12,
Cyp2g1, Fam78b, Baat, Colec11, Prr16, C2cd2l, AI662168, Dus1l, Aldh1a7, Fbxo8, Cpeb2, Slc25a42, 9030218A15Rik, Igf1, Masp2, Nr1i3, Xiap, Gc, Hamp, Cdo1, Plg, Htra3, Hsd17b4, Shpk, Slc25a39,
Zim2, Asl, Eci2, Slc35d2, Hsd3b3, Farp2, Ggcx, Prodh, C4bp, Sc5d, Glo1, Dennd5b, Slc46a1, Ppp1r3b, Aldh2, Tedc2, Glud1, Serpina7, Aox3, Gls2, Cyp4v3, Thpo, Aqp9, Cyp4a12a
